Disease: congenital nongoitrous hypothyroidism 7
Species: Homo sapiens
Database: Rat Genome Database disease ontology annotations
Description: A congenital hypothyroidism characterized by normal-to-low T4 and normal-to-high thyrotropin levels, with reduced or absent pituitary responsiveness to thyrotropin-releasing hormone that has material basis in homozygous or compound heterozygous mutation in the TRHR gene on chromosome 8q23.1.
Identifier: DOID:0111836
Synonyms: central hypothyroidism due to TRH receptor deficiency; CHNG7; generalized thyrotropin-releasing hormone resistance; resistance to thyrotropin-releasing hormone syndrome; TRH resistance syndrome; TRHR-RELATED CONDITION
Parent terms: is a autosomal recessive disease; is a Congenital Nongoitrous Hypothyroidism
Evidence codes: IAGP association of genotype and phenotype

Genes annotated directly (1):
- TRHR (thyrotropin releasing hormone receptor): IAGP from ClinVar; IAGP from OMIM; IAGP from ClinVar PMID:19213692; 2 more
